Organism: Homo sapiens
Source: miEAA, NPInter mature

microRNAs (14):
- hsa-miR-548f-3p
- hsa-miR-548e-3p
- hsa-miR-665
- hsa-miR-3148
- hsa-miR-92a-2-5p
- hsa-miR-1275
- hsa-miR-548x-3p
- hsa-miR-100-5p
- hsa-miR-3151-5p
- hsa-miR-342-3p
- hsa-miR-3170
- hsa-miR-637
- hsa-miR-548a-3p
- hsa-miR-33b-3p

microRNA set: KANK1
